Organism: Homo sapiens
Source: miEAA, GO Annotations indirect mature

microRNAs (194):
hsa-miR-6832-5p, hsa-miR-6856-5p, hsa-miR-6846-5p, hsa-miR-610, hsa-miR-519b-3p, hsa-miR-7159-5p, hsa-miR-519d-3p, hsa-miR-3978, hsa-miR-590-5p, hsa-miR-130a-3p, hsa-miR-7151-3p, hsa-miR-656-3p, hsa-miR-19a-3p, hsa-miR-548c-3p, hsa-miR-630, hsa-miR-5189-3p, hsa-miR-340-5p, hsa-miR-3190-3p, hsa-miR-26a-5p, hsa-miR-1185-1-3p, hsa-miR-101-3p, hsa-miR-6853-3p, hsa-miR-211-5p, hsa-miR-34a-5p, hsa-miR-20b-5p,
hsa-miR-655-3p, hsa-miR-4438, hsa-miR-6124, hsa-miR-16-5p, hsa-miR-3144-3p, hsa-miR-196b-5p, hsa-miR-548m, hsa-miR-942-5p, hsa-miR-454-3p, hsa-miR-664b-5p, hsa-let-7a-5p, hsa-miR-7977, hsa-miR-5590-3p, hsa-miR-4776-3p, hsa-miR-6867-5p, hsa-miR-155-5p, hsa-miR-181c-5p, hsa-miR-1200, hsa-miR-7162-3p, hsa-miR-606, hsa-miR-216a-5p, hsa-miR-495-3p, hsa-miR-670-3p, hsa-miR-9-5p, hsa-miR-3200-3p,
hsa-miR-6893-5p, hsa-miR-4649-3p, hsa-miR-664a-3p, hsa-miR-301a-3p, hsa-miR-488-3p, hsa-miR-5697, hsa-miR-8080, hsa-miR-6777-3p, hsa-miR-93-5p, hsa-miR-4278, hsa-miR-4732-5p, hsa-miR-7161-5p, hsa-miR-4753-3p, hsa-miR-6806-5p, hsa-miR-515-5p, hsa-miR-34c-5p, hsa-miR-940, hsa-miR-520a-3p, hsa-miR-651-3p, hsa-miR-124-3p, hsa-miR-1265, hsa-miR-370-3p, hsa-miR-6511a-5p, hsa-miR-449c-5p, hsa-miR-875-5p,
hsa-miR-551b-5p, hsa-miR-532-5p, hsa-miR-4796-3p, hsa-miR-505-3p, hsa-miR-1253, hsa-miR-1185-2-3p, hsa-miR-5011-5p, hsa-miR-519a-3p, hsa-miR-33a-3p, hsa-miR-1248, hsa-miR-19b-3p, hsa-miR-6808-5p, hsa-miR-5688, hsa-miR-423-5p, hsa-miR-449a, hsa-miR-542-3p, hsa-miR-106b-5p, hsa-miR-372-3p, hsa-miR-519e-5p, hsa-miR-409-3p, hsa-miR-6794-5p, hsa-miR-1297, hsa-miR-4760-3p, hsa-miR-18a-5p, hsa-miR-6504-3p,
hsa-miR-3148, hsa-miR-526b-3p, hsa-miR-4489, hsa-miR-1910-3p, hsa-miR-6770-5p, hsa-miR-6833-5p, hsa-miR-1252-5p, hsa-miR-4789-5p, hsa-miR-6813-3p, hsa-miR-3938, hsa-miR-335-5p, hsa-miR-3692-3p, hsa-miR-130b-3p, hsa-miR-132-3p, hsa-miR-449b-5p, hsa-miR-301b-3p, hsa-miR-3666, hsa-miR-582-5p, hsa-miR-6758-3p, hsa-miR-548u, hsa-miR-4716-3p, hsa-miR-6864-5p, hsa-miR-6768-5p, hsa-miR-3065-5p, hsa-miR-6126,
hsa-let-7f-2-3p, hsa-miR-196a-5p, hsa-miR-627-3p, hsa-miR-4493, hsa-miR-192-3p, hsa-miR-3200-5p, hsa-miR-769-3p, hsa-miR-552-3p, hsa-miR-3937, hsa-miR-4672, hsa-miR-7849-3p, hsa-miR-4752, hsa-miR-574-5p, hsa-miR-302b-3p, hsa-miR-4295, hsa-miR-34b-5p, hsa-miR-410-3p, hsa-miR-34b-3p, hsa-miR-106a-5p, hsa-miR-202-5p, hsa-miR-145-5p, hsa-miR-2682-5p, hsa-miR-3609, hsa-miR-17-5p, hsa-let-7b-5p,
hsa-miR-6884-3p, hsa-miR-548t-5p, hsa-miR-6809-3p, hsa-miR-1238-3p, hsa-miR-544b, hsa-miR-4465, hsa-miR-147a, hsa-miR-130b-5p, hsa-miR-92a-3p, hsa-miR-519c-3p, hsa-miR-23b-5p, hsa-miR-3152-3p, hsa-miR-21-5p, hsa-miR-1277-5p, hsa-miR-4645-3p, hsa-miR-190a-3p, hsa-miR-4799-5p, hsa-miR-570-3p, hsa-miR-136-5p, hsa-miR-605-3p, hsa-miR-22-3p, hsa-miR-5702, hsa-miR-548ah-5p, hsa-miR-1276, hsa-miR-548az-5p,
hsa-miR-204-5p, hsa-miR-4324, hsa-miR-6732-5p, hsa-miR-302d-3p, hsa-miR-20a-5p, hsa-miR-1260b, hsa-miR-6758-5p, hsa-miR-6516-3p, hsa-miR-6818-5p, hsa-miR-26b-5p, hsa-miR-595, hsa-miR-6848-5p, hsa-miR-4316, hsa-miR-373-3p, hsa-miR-6805-5p, hsa-miR-142-5p, hsa-miR-1827, hsa-miR-8070, hsa-miR-1237-3p

microRNA set: positive regulation of CD4-positive, alpha-beta T cell proliferation (GO:2000563)
